# RNF166 human tf ARCHS4 coexpression

Organism: Homo sapiens
Source: Enrichr library ARCHS4 TFs Coexp
Set type: genes whose expression correlates most with the named gene across public RNA-seq samples
Resource: http://amp.pharm.mssm.edu/archs4

Genes (299):
FAM157A, PRKD2, SECTM1, IMPDH1, NLRP1, EVI2B, FRAT1, CTSS, CYBA, TSC22D4, EVL, WAS, SIGLEC5, CYTH4, FCGR3A, ARHGAP45, NOD2, PXN, RASSF2, CD6, RGS19, TYMP, KCNAB2, SH3BP2, TMEM259,
ITGAL, ZNF276, RASA3, NLRC5, DOK3, SIGLEC9, ICAM3, EFHD2, FRAT2, DOK2, PILRA, KDM6B, CCDC88C, RHOG, AKNA, MYD88, GRK6, RIN3, ARRB2, AOAH, AP5B1, SHKBP1, RARA, LFNG, THEMIS2,
APBB1IP, RIPOR2, SYTL1, HLA-C, SIGIRR, TGFB1, ANKRD13D, CARD11, FBRS, RNF149, BTN3A1, R3HDM4, COTL1, CSF3R, ITGAX, TNFRSF10C, PTK2B, PRMT2IP, HCK, LILRB2, ADCY7, LILRA6, MPEG1, IL6R, LSP1,
FPR2, ARHGAP25, FAM53B, XPO6, SUN2, FCN1, CXCR1, LRCH4, FGR, CLEC12A, ALOX5, CYBC1, IL10RA, RGS14, PRKCD, RASGRP4, WIPF1, RP4-669L17.8, LRP10, OR52K3P, PPP1R18, OGFR, PIK3R5, SPI1, HLA-B,
TYROBP, GLT1D1, NCF4, NCF1, SASH3, SELL, DENND4B, ABHD17A, GNAI2, LILRB3, CD53, CD247, MAP3K3, STK40, VAV1, CLEC7A, SAP25, ARHGEF18, NCF2, TCIRG1, PPM1M, FPR1, RASAL3, LCP1, LRRC25,
ARAP1, SIPA1, CORO1A, SIRPB1, SLC11A1, FCGR3B, HK3, ABTB1, ZYX, AC018755.18, SELPLG, NFAM1, TBC1D10C, UNC13D, ITGAM, DENND3, CD4, ADAM8, LST1, ADGRE5, CORO7, LCP2, JAK3, ARHGAP27, NCF1B,
RPS6KA1, LILRA1, MMP25, KLF2, DPEP2, NADK, CXCR2, DEF6, SMAP2, AC093162.5, IL16, VSIR, RASGRP2, RNPEPL1, CSF2RB, AMPD2, CD3E, ADGRG3, LILRA2, PIK3CD, PBXIP1, C19orf38, RNF44, DOCK2, C11orf21,
SEMA4D, PPP1R9B, ARHGAP9, PREX1, CYTH1, PTAFR, CTD-2207O23.3, IFITM2, ZAP70, TRABD, RELT, MYO9B, HLA-A, ATG16L2, BCL6, ARHGAP30, DENND1C, P2RY13, CFP, MNDA, CCR3, SH3BP1, TNFRSF14, RP11-206L10.2, PSTPIP1,
FGD3, GIMAP1-GIMAP5, RUNX3, GIMAP8, IL17RA, STAT5B, GRK2, PGGHG, ZBTB7B, ADGRE3, LIMD2, KLF13, NBEAL2, SIRPB2, HDAC10, LLNLF-173C4.2, GPSM3, PBX2, DGKZ, MYO1G, LITAF, RNASET2, TXNIP, RAB43, ATP2A3,
SIGLEC14, PARVG, MSRB1, MLLT6, SBNO2, PLCB2, S1PR4, PSD4, OSCAR, STXBP2, TLR8, C5AR1, BTN3A3, TMC6, CCDC88B, SNX20, FLOT2, CD7, ZDHHC18, LENG8, ITGB2, SLC46A2, STK10, ARHGAP4, FLI1,
CSK, TRAPPC14, CD37, PACS1, CD300LB, STAT6, GMIP, CTDSP1, ARHGEF1, DOCK8, PARP10, PTPN6, TRAF3IP3, HLA-E, TAGAP, HRH2, VASP, CSNK1G2, FAM78A, TYK2, MYO1F, INPP5D, EHBP1L1, YPEL3, CDC42SE1,
TAP2, LAPTM5, SLC12A9, MAP3K11, NCF1C, RP11-1094M14.8, FERMT3, FFAR2, JAML, TEPSIN, MICAL1, MBOAT7, TMC8, RAC2, HCLS1, RP11-34P13.15, MOB3A, TNFRSF1B, EML3, MCL1, RASSF5, ACAP1, ABCA7, CEACAM3
